Organism: Homo sapiens
Source: Harmonizome dataset GeneSigDB Published Gene Signatures
Set type: PubMedID
Association: gene-PubMedID associations by PubMedID of publication reporting gene signature
Measurement: association by data aggregation

Genes (47):
- ADM (adrenomedullin)
- AHR (aryl hydrocarbon receptor)
- ANXA1 (annexin A1)
- CHST2 (carbohydrate sulfotransferase 2)
- CITED1 (Cbp/p300 interacting transactivator with ED-rich tail 1)
- COL8A1 (collagen type VIII alpha 1 chain)
- CTSC (cathepsin C)
- CTSH (cathepsin H)
- CXCL2 (C-X-C motif chemokine ligand 2)
- CYP1B1 (cytochrome P450 family 1 subfamily B member 1)
- DMD (dystrophin)
- DPYD (dihydropyrimidine dehydrogenase)
- DUSP4 (dual specificity phosphatase 4)
- DUSP5 (dual specificity phosphatase 5)
- EPS8 (EGFR pathway substrate 8, signaling adaptor)
- ERBB3 (erb-b2 receptor tyrosine kinase 3)
- FN1 (fibronectin 1)
- GABBR2 (gamma-aminobutyric acid type B receptor subunit 2)
- HLA-DQB1 (major histocompatibility complex, class II, DQ beta 1)
- HPN (hepsin)
- KCNN4 (potassium calcium-activated channel subfamily N member 4)
- KRT19 (keratin 19)
- LGALS3 (galectin 3)
- LRP4 (LDL receptor related protein 4)
- MET (MET proto-oncogene, receptor tyrosine kinase)
- MFGE8 (milk fat globule EGF and factor V/VIII domain containing)
- NELL2 (neural EGFL like 2)
- NRIP1 (nuclear receptor interacting protein 1)
- PLXNC1 (plexin C1)
- PROS1 (protein S)
- PRSS23 (serine protease 23)
- PSD3 (pleckstrin and Sec7 domain containing 3)
- QPCT (glutaminyl-peptide cyclotransferase)
- RAB27A (RAB27A, member RAS oncogene family)
- RYR1 (ryanodine receptor 1)
- SDC4 (syndecan 4)
- SERPINA1 (serpin family A member 1)
- SLPI (secretory leukocyte peptidase inhibitor)
- SOX4 (SRY-box transcription factor 4)
- SSBP2 (single stranded DNA binding protein 2)
- ST3GAL5 (ST3 beta-galactoside alpha-2,3-sialyltransferase 5)
- TACSTD2 (tumor associated calcium signal transducer 2)
- TGFA (transforming growth factor alpha)
- TIMP1 (TIMP metallopeptidase inhibitor 1)
- TNC (tenascin C)
- TSC22D1 (TSC22 domain family member 1)
- TYRO3 (TYRO3 protein tyrosine kinase)

Gene list: 15240595-Table2a
Study: PMID:15240595
Link: http://genesigdb.org/genesigdb/signaturedetail.jsp?signatureId=15240595-Table2a
